CAL51_BREAST
Homo sapiens, Harmonizome dataset CCLE Cell Line Proteomics

Invasive Breast Carcinoma cell line (Cancer Cell Line Encyclopedia)

Link: https://depmap.org/portal/cell_line/CAL51_BREAST
Set type: cell line
Association: gene-cell line associations by differential expression of genes across cell lines
Measurement: protein expression by mass spectrometry

Genes (318):
LRIF1, LATS1, TSC22D1, AURKAIP1, COXFA4L3, GPNMB, UBP1, RB1CC1, AGGF1, NOPCHAP1, KPTN, THNSL1, FUT8, DUSP11, BUB1, HAX1, FN3K, OXLD1, LRRC7, HDDC3, RNF34, SYNJ2BP, NUDT19, RUNX1, TSPYL5,
RCAN1, PTPRB, CORO2B, TUSC2, CHTOP, NTHL1, F3, TNK2, EWSR1, EDF1, ARHGAP17, NPC2, RCC1L, ACP1, SEL1L3, CGAS, ZNF592, GMEB2, SLC67A1, ACIN1, PRDX5, CHUK, GPRIN3, GCN1, FAM234A,
SPP1, VDAC3, SDCBP, TBC1D23, RPRD1B, USP5, MFSD6, PCGF6, RMND5A, PPP2R5E, MRPL41, FLOT2, IGHM, SMC1B, PRR15, MBD1, TOP2A, MAP1LC3A, ZFYVE1, FKRP, HNMT, MRGBP, N4BP3, HMGA1, ATXN7L1,
HLA-DRB1, TAF3, CDAN1, PHF1, PDXDC1, CDC25B, DDRGK1, FBXL19, AK4, ESRP2, HNRNPH2, FSTL1, CTHRC1, PRUNE1, SGTA, PLPP3, WDR36, NFATC2IP, NCBP2, CSNK1G1, HLA-A, MED13, PUS7L, PARP10, RRP1,
CTSV, DST, AKTIP, MATN2, TXNDC9, TAOK3, HSPA8, CAD, ZBTB7A, MITF, ARL8A, PCYT1A, GOT2, INTS13, SRI, ESRRA, AMFR, PRRC2A, PANK3, THBS1, TJP1, SEC11C, MACF1, MYO1C, LIG3,
HIP1, PPP1R37, POLE3, TSSC4, KHDRBS3, DDX3X, NKTR, HIKESHI, KLHL20, MRPS34, COQ7, CHMP2A, BSDC1, TSTD1, FRMD6, MIA2, TMEM201, TYSND1, ODF1, PKMYT1, PARD3, TTC39C, MLX, TIMCC, B3GNT2,
ALDH7A1, PPP1CC, PNN, SPICE1, RASSF1, ZNF800, MCM3AP, TFAP2A, STAG2, ACO1, POLR3F, ATAD2, ALMS1, YRDC, GDPD3, AKAP8L, HIRIP3, ZFAND3, FAM3A, LTAP1, SLC29A2, LMNB2, EEPD1, VAPA, IMPDH2,
HSP90B2P, DYNC1LI1, POLR2M, ACP2, CWC15, ZFHX4, MTHFS, ATAD3B, PREP, PPP3CA, ARHGEF10L, PAM, CAMK2B, CHCHD2, C14orf119, NOP56, CPA4, PHGDH, TRPT1, PTEN, MAP2K2, INTS1, MINDY3, ACP5, ACYP2,
USP38, GRHL1, PLEKHA4, PDSS1, TMEM97, RASSF8, DNAJB4, DNM1L, UPF3B, TRAF6, ATE1, SMG8, CLIC1, GGACT, SCAPER, BRD4, CYBC1, PSMC3, KHNYN, NDUFA6, SDF2, ASPH, UNC5B, BMP1, GLE1,
FREM2, CHCHD1, PLOD1, KRT14, IGF2BP3, SNAPIN, SMARCC2, RRAS2, RGS10, GLO1, ELP1, POM121, TYW5, PHB1, GPALPP1, NIPAL1, ANKRD54, FGFR1, PHF14, NOTCH1, TNC, ARID2, DDX4, SCARB1, METTL15,
SIPA1, RPF2, ZNG1A, WWP1, BLOC1S2, UBA6, GSR, USP40, AKR1D1, NFYB, ABCF1, MRPL40, MARS2, AAR2, SLC25A1, ADAM15, CEP135, NIT1, TDP1, CENPK, COPG2, YDJC, POP4, ATP6V1C1, GET1,
AFDN, PTRH1, GOLGB1, LPCAT2, OGFRL1, FZD7, TUT4, NEK1, NLN, DTX2, APC, PPP1R35, DES, LYSMD1, NAA50, COPZ2, CT45A5, SPART, DCAF10, ITGB4, ACSM3, ZC3HAV1, ZMYM4, POLR1A, PDZD11,
ARF4, HOOK2, LARP6, C5orf22, SP100, MAN2B1, SIPA1L2, DSTYK, DLG1, CDK2AP1, PKP4, RBM5, THBS2, PTPRM, METAP1D, FASN, C6orf132, PACSIN2
